Organism: Homo sapiens
Source: DoRothEA
Confidence scale: A (highest, curated) to E (lowest, predicted from motifs or co-expression)

Confidence C, negative mode of regulation (116):
ZNF444, HSP90B1, CHCHD4, LYSMD1, CCDC191, MRPL42, AP2S1, EIF1B, LMNA, TMEM115, GPKOW, CNPY2, ENY2, CEP128, USP48, CLP1, RANGAP1, ARPP19, ITPR1, DPM3, SKP2, WBP2, MTR, EIF2S2, ZSCAN22,
CHCHD3, NUTF2, SLC35B4, PEMT, MAD2L1BP, SWT1, CHRNB1, LSM10, THRAP3, ATL3, ZCCHC8, UBR2, SOX6, ERP44, POP1, DNAJC18, PHB1, SH2D6, SMARCAL1, HEXIM2, SIRT2, NDC1, NUDCD1, PRPF31, COPS7B,
INVS, MED11, HSD11B1L, VPS50, BABAM1, PPP1R12B, TRMT1L, HCFC1R1, UBA1, RIDA, MITF, SNAP47, BOLA1, TMEM208, BUB1B, PHF23, BUB3, ZNF605, PCM1, MRPL24, DNM1L, SNX16, RPGRIP1L, TMEM109, SEL1L,
FTO, AFG1L, SNX27, PPP2R5B, NMT1, SLC25A19, NUP153, CALCOCO1, PNKD, FYCO1, DESI2, PNPLA6, HSPH1, MRPL50, BANP, FBXL9P, WNK1, TBC1D31, ITCH, SLC4A2, FBXL19, PDCD10, IFT70B, FAM168A, TRAPPC3,
DNAJC17, PRCC, CLDN12, NOP14, CCDC90B, PPCDC, SMIM13, VPS41, LMBRD2, CNIH4, IZUMO1, EIF2B4, SNX17, DCAKD, DFFA, SYMPK

Transcription factor: THAP11 (THAP domain containing 11)
